GO term: phospholipase D-activating G protein-coupled receptor signaling pathway
Species: Rattus norvegicus
Database: Gene Ontology annotations
Description: A G protein-coupled receptor signaling pathway in which the signal is transmitted via the activation of phospholipase D (PLD) and a subsequent increase in the intracellular concentration of phosphatidic acid (PA).
Identifier: GO:0031583
Synonyms: G-protein signalling, phospholipase D activating pathway; phospholipase D-activating G-protein coupled receptor signaling pathway
Parent terms: is a G protein-coupled receptor signaling pathway
Aspect: biological process
Evidence codes: IMP mutant phenotype; ISO sequence orthology

Genes annotated directly (4):
- App (amyloid beta precursor protein): acts upstream of positive effect, ISO
- Ccl5 (C-C motif chemokine ligand 5): involved in, ISO
- Edn1 (endothelin 1): acts upstream of or within, ISO
- Htr2c (5-hydroxytryptamine receptor 2C): involved in, IMP PMID:12435801
